SKMES1 LUNG
Homo sapiens, Enrichr library Cancer Cell Line Encyclopedia

Set type: genes highly expressed in a cancer cell line relative to other lines
Resource: https://portals.broadinstitute.org/ccle/home

Genes (74):
AADAC, ADGRL4, ALDH3A1, ARHGAP5-AS1, BHMT, BTC, CATSPER1, CATSPERT, CDH12, CHIC1, CHMP6, CNGA1, CPO, CST2, CST4, CYMP, CYP4X1, DNAH11, EMD, F8, FAM3A, FAM81B, FBXL13, G6PD, GABRA3,
GABRG3, GLDN, GPR135, GUCY1B2, HDAC8, HTR2C, INTS4P1, KHDC1, LGSN, LINC00460, LOC100130111, LOC100133308, LOC100292680, LOC100505668, LOC100506272, LOC286190, LOC645431, LSAMP-AS1, MIR4500HG, MUC5AC, NAA11, NAP1L2, NPB, OTUB2, PALMD,
PANX3, PCDHA6, PCDHB12, PCDHB17P, PCDHB6, PCDHB7, PLCXD3, PPEF2, RANBP3L, RPL10, SPAG17, SPOCK3, STK31, TAFAZZIN, TBXAS1, TCHH, TIMP4, TM4SF18, TNFRSF9, TRDN, UBL4A, XK, ZDHHC15, ZNF385D
